Organism: Dictyostelium discoideum
Source: Gene Ontology annotations
Aspect: molecular function
Evidence codes: IBA biological aspect of ancestor; IEA electronic annotation

Genes annotated directly (1):
- uroc1: enables, IEA; IBA

GO term: urocanate hydratase activity
Catalysis of the reaction: 4-imidazolone-5-propanoate + H+ = trans-urocanate + H2O.
Identifier: GO:0016153
Parent terms: is a hydro-lyase activity
